# main axon (GO:0044304)

Organism: Mus musculus
Source: miEAA, GO Annotations indirect mature

microRNAs (15):
mmu-miR-106a-5p, mmu-miR-132-3p, mmu-miR-135a-5p, mmu-miR-136-5p, mmu-miR-15a-5p, mmu-miR-16-5p, mmu-miR-17-5p, mmu-miR-1894-3p, mmu-miR-200b-3p, mmu-miR-20a-5p, mmu-miR-22-5p, mmu-miR-223-3p, mmu-miR-541-5p, mmu-miR-7b-5p, mmu-miR-9-5p
